# protein tyrosine phosphatase activator activity

Organism: Rattus norvegicus
Source: Gene Ontology annotations
Aspect: molecular function
Evidence codes: ISO sequence orthology; ISS sequence or structural similarity

Binds to and increases the activity of a phosphotyrosine phosphatase, an enzyme which catalyzes of the removal of a phosphate group from a tyrosyl phenolic group of a protein.

Genes annotated directly (1):
- Igfbp3 (insulin-like growth factor binding protein 3): enables, ISS; ISO

Genes annotated directly: enables, ISO (4):
- Cd33 (CD33 molecule)
- Ptpa (protein phosphatase 2 phosphatase activator)
- Slc39a10 (solute carrier family 39 member 10)
- Vcan (versican)

Identifier: GO:0008160
Parent terms: is a protein phosphatase activator activity
